Organism: Homo sapiens
Source: Harmonizome dataset HMDB Metabolites of Enzymes
Set type: metabolite
Association: protein-metabolite associations by manual literature curation
Measurement: association by literature curation

Genes (34):
LIPG, LIPA, CD36, PNPLA4, APOA1, LIPE, PNLIP, CETP, APOA4, DGAT2, LPL, LIPF, CEL, SLC27A1, P4HB, DGAT1, APOA5, MTTP, PNPLA3, MOGAT3, MGLL, APOE, LIPC, PNLIPRP2, CPT2,
PLB1, MOGAT2, APOB, CPT1A, MOGAT1, CES1, CPT1B, PNLIPRP1, APOC3

Gene list: TG(18:0/20:3n6/24:1(15Z))
Link: http://www.hmdb.ca/metabolites/HMDB45165
